Cell type: Astro L1-6 FGFR3 AQP1, allen brain
Species: Homo sapiens
Database: Human Reference Atlas ASCT+B tables
Located in: Primary motor cortex
Organ: allen brain
References: Bakken, Trygve E et al. 2021. “Comparative Cellular Analysis of Motor Cortex in Human, Marmoset and Mouse.” Nature 598 (7879): 111–19. https://doi.org/10.1038/s41586-021-03465-8.; https://doi.org/10.1038/s41586-021-03465-8

Gene markers (1):
TNC
